FBXL5 (Homo sapiens): relations recorded in curated interaction databases

FBXL5 interacts with ACO1 (BioGRID) [PMID 19762596, 24778179, 31229404]; ACTB (IntAct/BioGRID) [PMID 28514442]; ACTBL2 (IntAct/BioGRID) [PMID 28514442, 33961781]; APPBP2 (IntAct/BioGRID) [PMID 28514442, 33961781]; ARHGDIB (BioGRID) [PMID 27383304]; ARIH1 (IntAct/BioGRID) [PMID 28514442, 33961781]; BTG1 (BioGRID) [PMID 22975506]; CENPF (IntAct/BioGRID) [PMID 28514442]; CIAO1 (IntAct/BioGRID) [PMID 28514442, 31229404, 33961781]; CIAO2B (IntAct/BioGRID) [PMID 24035498, 28514442, 31229404, 33961781]; CITED2 (BioGRID) [PMID 25956243]; COPS2 (IntAct/BioGRID) [PMID 28514442, 33961781]; COPS3 (IntAct/BioGRID) [PMID 28514442, 33961781]; COPS5 (IntAct/BioGRID) [PMID 21145461, 28514442, 33961781]; COPS6 (IntAct/BioGRID) [PMID 28514442, 33961781]; COPS7A (BioGRID) [PMID 33961781]; CSNK2B (IntAct/BioGRID) [PMID 21900206]; CTNNA2 (IntAct/BioGRID) [PMID 28514442]; CUL1 (IntAct/BioGRID) [PMID 19762596, 19762597, 22268729, 24157836, 24778179, 25249620 and 4 more]; DCTN1 (BioGRID) [PMID 17532294]; ECI2 (IntAct/BioGRID) [PMID 28514442, 33961781]; EP300 (BioGRID) [PMID 21988832]; GCA (IntAct/BioGRID) [PMID 28514442, 33961781]; HERC2 (IntAct/BioGRID) [PMID 24778179, 28514442, 30279242, 33961781]; IREB2 (IntAct/BioGRID) [PMID 19762596, 19762597, 24778179, 31229404, 32126207, 35490179].
FBXL5 interacts with JTB (BIND) [PMID 10531037]; KLHDC3 (IntAct/BioGRID) [PMID 28514442, 33961781]; LINC00839 (BioGRID) [PMID 30631154]; LRPPRC (BioGRID) [PMID 33961781]; MAP7D1 (IntAct/BioGRID) [PMID 28514442, 33961781]; MMS19 (IntAct/BioGRID) [PMID 24035498, 28514442, 31229404, 33961781]; MUS81 (BioGRID) [PMID 24035498]; MYB (IntAct) [PMID 20195357]; NABP2 (BioGRID) [PMID 25249620]; NEURL4 (IntAct/BioGRID) [PMID 28514442, 33961781]; ORC4 (IntAct/BioGRID) [PMID 21988832]; PLK1 (IntAct/BioGRID) [PMID 21900206]; PTEN (BioGRID) [PMID 30257389]; RBX1 (IntAct/BioGRID) [PMID 19762597, 24157836]; SKP1 (BIND/IntAct/BioGRID/HPRD) [PMID 10531037, 19762596, 19762597, 21516116, 24157836, 24778179 and 7 more]; SMURF1 (BioGRID) [PMID 21572392]; SNAI1 (BioGRID) [PMID 24157836, 25832584]; SNCA (BioGRID) [PMID 31167929]; TARDBP (IntAct) [PMID 32814053]; TTC9C (IntAct/BioGRID) [PMID 28514442]; ZNF106 (IntAct/BioGRID) [PMID 28514442, 33961781].
FBXL5 is in a complex with CUL1 (IntAct) [PMID 11961546, 14681455, 15520277, 19762597, 33234069, 34445249]; RBX1 (IntAct) [PMID 11961546, 14681455, 15520277, 19762597, 33234069, 34445249]; SKP1 (IntAct) [PMID 11961546, 14681455, 15520277, 19762597, 33234069, 34445249].